Gene set: SCaBER_cell
Species: Homo sapiens
Database: Enrichr library Jensen TISSUES
Set type: genes or proteins expressed in a tissue or cell type
Resource: http://tissues.jensenlab.org/

Genes (9):
- NUMA1 (nuclear mitotic apparatus protein 1)
- CGB3 (chorionic gonadotropin subunit beta 3)
- CGB8 (chorionic gonadotropin subunit beta 8)
- CGB7 (chorionic gonadotropin subunit beta 7)
- AK4 (adenylate kinase 4)
- AK3 (adenylate kinase 3)
- EVI5 (ecotropic viral integration site 5)
- RPL5 (ribosomal protein L5)
- CCN6 (cellular communication network factor 6)
